Organism: Homo sapiens
Source: Harmonizome dataset DrugBank Drug Targets
Set type: drug
Association: protein-drug associations by manual literature curation
Measurement: association by literature curation

Genes (14):
- GCLM (glutamate-cysteine ligase modifier subunit)
- CSAD (cysteine sulfinic acid decarboxylase)
- GSS (glutathione synthetase)
- SLC16A10 (solute carrier family 16 member 10)
- MGMT (O-6-methylguanine-DNA methyltransferase)
- GCLC (glutamate-cysteine ligase catalytic subunit)
- SLC19A3 (solute carrier family 19 member 3)
- NFS1 (NFS1 cysteine desulfurase)
- CARS1 (cysteinyl-tRNA synthetase 1)
- GOT1 (glutamic-oxaloacetic transaminase 1)
- CBS (cystathionine beta-synthase)
- CTH (cystathionine gamma-lyase)
- CDO1 (cysteine dioxygenase type 1)
- CARS2 (cysteinyl-tRNA synthetase 2, mitochondrial)

Set: L-Cysteine
An optically active form of cysteine having L-configuration. (Chemical Entities of Biological Interest Ontology, CHEBI_17561)
Link: http://www.drugbank.ca/drugs/DB00151
